Relations of Homo sapiens MAGED1 in curated interaction databases, through Pathway Commons

MAGED1 interacts with AATF (BioGRID) [PMID 17488777]; ACBD5 (BioGRID) [PMID 34079125]; AGRN (IntAct/BioGRID) [PMID 32296183]; AKAP8L (IntAct/BioGRID) [PMID 17353931]; AKAP9 (IntAct/BioGRID) [PMID 25416956, 31515488]; AMBRA1 (BioGRID) [PMID 30166453]; ANKRD28 (IntAct/BioGRID) [PMID 24255178]; AP2B1 (IntAct) [PMID 35044719]; AR (BioGRID) [PMID 32814769]; ARHGEF16 (IntAct/BioGRID) [PMID 32296183]; ARID5A (IntAct/BioGRID) [PMID 32296183]; ARMC5 (BioGRID) [PMID 35687106]; ARNT2 (BioGRID) [PMID 27472814]; ATG16L1 (BioGRID) [PMID 37689310]; ATXN10 (IntAct/BioGRID) [PMID 17353931]; ATXN3 (BioGRID) [PMID 30455355]; B2M (IntAct) [PMID 28169297]; B4GALT2 (BioGRID) [PMID 33961781]; BAG3 (IntAct/BioGRID) [PMID 25416956, 32296183]; BAG4 (IntAct/BioGRID) [PMID 32296183]; BAG6 (IntAct/BioGRID) [PMID 17353931]; BAP1 (BioGRID) [PMID 35446349]; BARD1 (BioGRID) [PMID 27035619]; BHLHE40 (IntAct/BioGRID) [PMID 25416956, 32296183]; BIRC8 (IntAct/BioGRID) [PMID 25416956].
MAGED1 interacts with BRCA2 (BioGRID) [PMID 15930293]; BTRC (BioGRID) [PMID 25900982]; C1orf94 (IntAct/BioGRID) [PMID 25416956]; CA8 (IntAct/BioGRID) [PMID 25416956, 25910212, 32296183]; CALML5 (IntAct/BioGRID) [PMID 17353931]; CAMK2D (IntAct) [PMID 29426014]; CAPN7 (IntAct/BioGRID) [PMID 32296183]; CCAR2 (IntAct/BioGRID) [PMID 17353931]; CCDC120 (IntAct/BioGRID) [PMID 32296183]; CCDC14 (BioGRID) [PMID 24613305]; CCDC33 (IntAct/BioGRID) [PMID 25416956, 31515488]; CCDC59 (IntAct/BioGRID) [PMID 17353931]; CCNF (BioGRID) [PMID 33729478, 36114006]; CD2BP2 (IntAct) [PMID 16000308]; CDC23 (IntAct/BioGRID) [PMID 32296183]; CDC37 (BioGRID) [PMID 16611982]; CEP135 (IntAct/BioGRID) [PMID 26638075]; CEP192 (BioGRID) [PMID 24613305]; CEP250 (BioGRID) [PMID 23443559]; CERCAM (IntAct/BioGRID) [PMID 32296183]; CFAP206 (IntAct/BioGRID) [PMID 32296183]; CFTR (IntAct) [PMID 36012204]; CHERP (IntAct/BioGRID) [PMID 32296183]; CHUK (BioGRID) [PMID 20100315]; CLEC16A (BioGRID) [PMID 36538041].
MAGED1 interacts with CNOT9 (BioGRID) [PMID 29395067]; COPG1 (IntAct/BioGRID) [PMID 17353931]; COPG2 (IntAct/BioGRID) [PMID 17353931]; COQ8A (IntAct) [PMID 17353931]; CPEB1 (IntAct/BioGRID) [PMID 35140242]; CPEB4 (BioGRID) [PMID 29395067]; CTBP1 (IntAct) [PMID 31041561]; CUL3 (IntAct/BioGRID) [PMID 21145461, 35563538]; CYLD (BioGRID) [PMID 31067453]; DAB1 (IntAct/BioGRID) [PMID 25416956]; DAZAP2 (IntAct/BioGRID) [PMID 21516116, 32296183]; DAZL (BioGRID) [PMID 29395067]; DCAF4 (BioGRID) [PMID 37689310]; DDX6 (IntAct/BioGRID) [PMID 32296183]; DDX60 (IntAct/BioGRID) [PMID 30833792]; DET1 (BioGRID) [PMID 37689310]; DEUP1 (BioGRID) [PMID 24613305]; DGKD (BioGRID) [PMID 31891772]; DHFR2 (BioGRID) [PMID 34079125]; DIMT1 (IntAct) [PMID 17353931]; DLX4 (HPRD) [PMID 11084035]; DLX5 (HPRD) [PMID 11084035]; DMRT2 (IntAct/BioGRID) [PMID 32296183]; DNAAF5 (IntAct/BioGRID) [PMID 17353931]; DNAJA2 (BioGRID) [PMID 33957083].
MAGED1 interacts with DPM1 (IntAct) [PMID 17353931]; DYNC1H1 (IntAct) [PMID 17353931]; ECT2L (BioGRID) [PMID 32203420]; EGLN3 (BioGRID) [PMID 26972000]; EIF3E (IntAct/BioGRID) [PMID 17353931]; EIF3J (IntAct/BioGRID/HPRD) [PMID 16169070]; EIF4E2 (IntAct/BioGRID) [PMID 25416956]; EP300 (BioGRID) [PMID 21988832]; ERCC3 (IntAct/BioGRID) [PMID 32296183]; ESR1 (IntAct/BioGRID) [PMID 31527615]; ESR2 (BioGRID) [PMID 29509190]; EZH2 (BioGRID) [PMID 27634302]; FAF2 (BioGRID) [PMID 26389662]; FAM120C (BioGRID) [PMID 29395067]; FAM83A (IntAct/BioGRID) [PMID 32296183]; FANCI (IntAct/BioGRID) [PMID 17353931]; FBXO7 (BioGRID) [PMID 24947323, 27503909]; FBXW5 (BioGRID) [PMID 33961781]; FMR1 (IntAct/BioGRID) [PMID 26949739]; FOXD2 (IntAct/BioGRID) [PMID 32296183]; FOXH1 (IntAct/BioGRID) [PMID 32296183]; FOXI1 (IntAct/BioGRID) [PMID 32296183]; FXR1 (IntAct/BioGRID) [PMID 21653829]; FXR2 (IntAct/BioGRID) [PMID 21653829]; FZR1 (BioGRID) [PMID 33306668].
MAGED1 interacts with G3BP1 (BioGRID) [PMID 26777405]; GARRE1 (BioGRID) [PMID 29395067]; GATA5 (IntAct/BioGRID) [PMID 32296183]; GCN1 (IntAct/BioGRID) [PMID 17353931]; GET4 (IntAct) [PMID 17353931]; GLI3 (IntAct/BioGRID) [PMID 35140242]; GLRA1 (IntAct/BioGRID) [PMID 32296183]; GLYCTK (IntAct/BioGRID) [PMID 32296183]; GNB2 (BioGRID) [PMID 37689310]; GPANK1 (IntAct/BioGRID) [PMID 32296183]; GPR135 (IntAct/BioGRID/HPRD) [PMID 16169070]; GRAP2 (IntAct/BioGRID) [PMID 27107012]; HEATR1 (BioGRID) [PMID 17353931]; HELZ (BioGRID) [PMID 29395067]; HEMK1 (IntAct/BioGRID) [PMID 32296183]; HGS (IntAct/BioGRID) [PMID 26871637, 32296183]; HIVEP1 (BioGRID) [PMID 21988832]; HNRNPH1 (IntAct/BioGRID) [PMID 32296183]; HNRNPLL (BioGRID) [PMID 26871637]; HOOK2 (IntAct) [PMID 34882091]; HOXC9 (IntAct/BioGRID) [PMID 32296183]; HSCB (IntAct/BioGRID) [PMID 28380382]; HSF2BP (IntAct/BioGRID) [PMID 32296183]; HSPA1A (BioGRID) [PMID 32687490]; HSPA1B (BioGRID) [PMID 32687490].
MAGED1 interacts with HSPA7 (BioGRID) [PMID 32687490]; HSPB1 (IntAct/BioGRID) [PMID 17353931]; HUNK (IntAct) [PMID 35914814]; IARS1 (BioGRID) [PMID 17353931]; ILK (IntAct/BioGRID) [PMID 23455922]; IMMP1L (IntAct/BioGRID) [PMID 31617661]; IRAK1 (BioGRID) [PMID 21903422]; IRS4 (IntAct/BioGRID) [PMID 25036637]; JAK3 (IntAct/BioGRID) [PMID 32707033]; KCTD21 (BioGRID) [PMID 31685809]; KIAA0753 (BioGRID) [PMID 24613305]; KPNA2 (IntAct/BioGRID) [PMID 25416956, 31515488]; KPNA6 (IntAct/BioGRID) [PMID 32296183]; KRTAP19-5 (IntAct/BioGRID) [PMID 25416956, 32296183, 32814053]; KRTAP6-1 (IntAct/BioGRID) [PMID 32296183]; KRTAP6-3 (BioGRID) [PMID 32296183]; KTI12 (BioGRID) [PMID 33417976]; LARP4B (IntAct/BioGRID) [PMID 32296183]; LENG8 (IntAct/BioGRID) [PMID 32296183]; LIN28A (IntAct) [PMID 34816099]; LMBR1L (BioGRID) [PMID 31073040]; LMNB1 (BioGRID) [PMID 35271311]; LONRF1 (IntAct/BioGRID) [PMID 32296183]; LRPPRC (IntAct/BioGRID) [PMID 17353931]; MAGED2 (BioGRID) [PMID 23443559, 33961781].
MAGED1 interacts with MAP1LC3B (BioGRID) [PMID 31006538]; MAP3K7 (BioGRID) [PMID 24947323]; MAPK1IP1L (IntAct/BioGRID) [PMID 32296183]; MAPK3 (IntAct/BioGRID) [PMID 24722188]; MAPK6 (IntAct/BioGRID) [PMID 26972000]; MDFI (IntAct/BioGRID) [PMID 25416956, 32296183]; MEOX2 (IntAct/BioGRID) [PMID 25416956]; MEX3B (BioGRID) [PMID 29395067]; MGAT5B (BioGRID) [PMID 32296183]; MIB1 (BioGRID) [PMID 31462741]; MIF (BioGRID) [PMID 35271311]; MKRN3 (IntAct/BioGRID) [PMID 32296183]; MPC1 (IntAct/BioGRID/HPRD) [PMID 16169070]; MSX2 (HPRD) [PMID 11959851]; MTHFD1L (IntAct/BioGRID) [PMID 17353931]; MYC (BioGRID) [PMID 30415952]; MYO10 (BioGRID) [PMID 36861887]; NAF1 (IntAct/BioGRID) [PMID 32296183]; NANOG (BioGRID) [PMID 26687479]; NDUFA9 (IntAct) [PMID 17353931]; NEDD8 (IntAct/BioGRID) [PMID 17353931]; NGFR (BioGRID/HPRD) [PMID 10985348, 12716928, 21151024]; NOC2L (IntAct/BioGRID) [PMID 17353931]; NOD1 (IntAct) [PMID 17353931]; NOTCH1 (IntAct/BioGRID) [PMID 27229929].
MAGED1 interacts with NOTO (IntAct/BioGRID) [PMID 32296183]; NPAS1 (BioGRID) [PMID 33961781]; NPAS4 (BioGRID) [PMID 27472814]; NREP (BioGRID) [PMID 21109781]; NTRK1 (BioGRID) [PMID 25921289]; NUDCD1 (IntAct) [PMID 29021621]; NUMBL (BioGRID) [PMID 21988832]; NUP160 (IntAct/BioGRID) [PMID 17353931]; NUP205 (IntAct/BioGRID) [PMID 17353931]; PARP1 (BioGRID) [PMID 35013556]; PCK1 (BioGRID) [PMID 21726808]; PCM1 (IntAct/BioGRID) [PMID 26638075, 34079125]; PCNA (BioGRID) [PMID 24710624]; PHB1 (BioGRID) [PMID 27025967]; PHF1 (IntAct/BioGRID) [PMID 32296183]; PIK3CA (IntAct) [PMID 34591642]; PINK1 (BioGRID) [PMID 31300519]; PITX1 (IntAct/BioGRID) [PMID 24722188, 32296183]; PJA1 (IntAct/BioGRID/HPRD) [PMID 11959851, 20864041, 32296183]; PJA2 (BioGRID/HPRD) [PMID 11959851]; PLEKHG7 (IntAct/BioGRID) [PMID 32203420, 33961781]; PLK1 (IntAct/BioGRID/HPRD) [PMID 16169070]; PLK4 (BioGRID) [PMID 24613305]; PML (BioGRID) [PMID 34795231]; PNMA5 (IntAct/BioGRID) [PMID 32296183].
MAGED1 interacts with POM121 (IntAct/BioGRID) [PMID 32296183]; POM121C (BioGRID) [PMID 32296183]; PRKAB2 (IntAct/BioGRID) [PMID 24722188, 25416956]; PRKN (BioGRID) [PMID 35256949]; PROP1 (IntAct/BioGRID) [PMID 32296183]; PRPF19 (BioGRID) [PMID 29395067]; PRR20A (BioGRID) [PMID 32296183]; PRR20B (BioGRID) [PMID 32296183]; PRR20C (BioGRID) [PMID 32296183]; PRR20D (IntAct/BioGRID) [PMID 32296183]; PRR20E (BioGRID) [PMID 32296183]; PRR35 (IntAct/BioGRID) [PMID 32296183]; PRRC2A (BioGRID) [PMID 29395067]; PSMF1 (IntAct/BioGRID) [PMID 27107012]; PUM1 (BioGRID) [PMID 29395067]; R3HDM2 (BioGRID) [PMID 29395067]; RAF1 (IntAct) [PMID 37045861]; RAMAC (IntAct/BioGRID) [PMID 32296183]; RBFOX1 (IntAct/BioGRID/HPRD) [PMID 16713569, 24722188]; RBFOX2 (IntAct/BioGRID) [PMID 25416956, 32296183]; RBM23 (IntAct/BioGRID) [PMID 25416956]; RBM39 (BioGRID) [PMID 28302793]; RBMS1 (BioGRID) [PMID 29395067]; RBPMS (IntAct/BioGRID) [PMID 25416956, 27107012]; RBPMS2 (IntAct/BioGRID) [PMID 32296183].
MAGED1 interacts with RBX1 (BioGRID) [PMID 30349055]; RC3H2 (BioGRID) [PMID 30209976]; REC8 (IntAct/BioGRID) [PMID 24981860]; RECQL4 (BioGRID) [PMID 29229926]; RET (BioGRID) [PMID 26638075, 34079125]; RFX1 (IntAct/BioGRID/HPRD) [PMID 16169070]; RHOXF2 (IntAct/BioGRID) [PMID 25416956, 32296183]; RIN3 (BioGRID) [PMID 32552912]; RIPK4 (IntAct/BioGRID) [PMID 26972000]; RNF113A (BioGRID) [PMID 35819319]; RNF185 (BioGRID) [PMID 17558393]; RNF4 (BioGRID) [PMID 29180619]; RNF43 (BioGRID) [PMID 34702444]; RNF6 (BioGRID) [PMID 26871637]; RNF8 (BioGRID) [PMID 27035619]; ROR2 (BioGRID/HPRD) [PMID 12754255]; RPS6KB2 (BioGRID) [PMID 25324306]; RPTOR (BioGRID) [PMID 25940091]; RUSC1 (IntAct/BioGRID) [PMID 32296183]; RXFP4 (IntAct/BioGRID) [PMID 28298427]; RYBP (IntAct) [PMID 34316702]; SENP3 (BioGRID) [PMID 26511642]; SIM1 (BioGRID) [PMID 27472814]; SIM2 (BioGRID) [PMID 27472814]; SIRT7 (IntAct/BioGRID/HPRD) [PMID 16169070].
MAGED1 interacts with SLC16A11 (IntAct) [PMID 28666119]; SLC25A1 (IntAct/BioGRID) [PMID 17353931]; SLC25A10 (IntAct) [PMID 17353931]; SLC25A28 (IntAct/BioGRID) [PMID 30833792]; SLX4 (IntAct) [PMID 19596235]; SMAP2 (IntAct/BioGRID) [PMID 25416956, 32296183]; SMC3 (IntAct/BioGRID) [PMID 17353931]; SMN1 (IntAct/BioGRID) [PMID 32296183]; SMN2 (IntAct/BioGRID) [PMID 32296183]; SNRPC (IntAct/BioGRID) [PMID 25416956, 32296183]; SOX10 (IntAct/BioGRID) [PMID 32296183]; SOX2 (BioGRID) [PMID 34732716]; SOX5 (IntAct/BioGRID) [PMID 32296183]; SPTLC1 (IntAct/BioGRID) [PMID 17353931]; SQSTM1 (BioGRID) [PMID 34079125]; SRPRB (IntAct) [PMID 17353931]; STAU1 (BioGRID) [PMID 36232890]; STIL (IntAct/BioGRID) [PMID 26638075]; SULT1C4 (BioGRID) [PMID 33961781]; TAB1 (BioGRID) [PMID 24947323]; TBX6 (IntAct/BioGRID) [PMID 32296183]; TELO2 (IntAct/BioGRID) [PMID 17353931]; TFG (IntAct/BioGRID) [PMID 21516116, 25416956, 32296183]; TIAL1 (IntAct/BioGRID) [PMID 32296183]; TIMM50 (IntAct/BioGRID) [PMID 17353931].
MAGED1 interacts with TIPARP (BioGRID) [PMID 35439318]; TLE3 (BioGRID) [PMID 37689310]; TLX3 (IntAct/BioGRID) [PMID 32296183]; TNIP2 (BioGRID) [PMID 27609421]; TNRC6B (BioGRID) [PMID 29395067]; TOLLIP (IntAct/BioGRID) [PMID 21903422]; TRAF4 (BIND/HPRD) [PMID 12023963]; TRIM11 (BioGRID) [PMID 29581427]; TRIM28 (IntAct/BioGRID) [PMID 20864041]; TSGA10IP (IntAct/BioGRID) [PMID 32296183]; TTC23 (IntAct/BioGRID) [PMID 25416956, 32296183]; TTC32 (IntAct/BioGRID) [PMID 25416956]; TUBA1A (IntAct) [PMID 27291054]; TUBA4A (IntAct/HPRD) [PMID 16169070]; TUBB3 (IntAct) [PMID 27291054]; UBE2O (BioGRID) [PMID 36273042]; UBQLN2 (IntAct/BioGRID) [PMID 32296183, 33277362]; UBR5 (IntAct/BioGRID) [PMID 17353931]; UBXN1 (BioGRID) [PMID 26389662]; UNC5A (BioGRID/HPRD) [PMID 12598531]; USP9X (BioGRID) [PMID 22544753]; VASP (IntAct/BioGRID) [PMID 35044719]; VENTX (IntAct/BioGRID) [PMID 32296183]; WIPI2 (IntAct) [PMID 20562859]; WWOX (BioGRID) [PMID 30619736].
MAGED1 interacts with XIAP (IntAct/BioGRID/HPRD) [PMID 11546791, 24947323]; YTHDF1 (IntAct/BioGRID) [PMID 32296183]; ZC3H7A (BioGRID) [PMID 29395067]; ZFP36 (BioGRID) [PMID 29395067]; ZFYVE26 (IntAct/BioGRID) [PMID 32296183]; ZIC1 (IntAct/BioGRID) [PMID 32296183]; ZNF488 (IntAct/BioGRID) [PMID 25416956]; ZNF688 (BioGRID) [PMID 26871637]; ZNF785 (BioGRID) [PMID 26871637]; ZRANB1 (BioGRID) [PMID 35944360].